Organism: Homo sapiens
Source: Harmonizome dataset HMDB Metabolites of Enzymes
Set type: metabolite
Association: protein-metabolite associations by manual literature curation
Measurement: association by literature curation

Genes (34):
- LIPG (lipase G, endothelial type)
- APOA5 (apolipoprotein A5)
- CPT1A (carnitine palmitoyltransferase 1A)
- MOGAT2 (monoacylglycerol O-acyltransferase 2)
- APOA1 (apolipoprotein A1)
- CPT1B (carnitine palmitoyltransferase 1B)
- LIPE (lipase E, hormone sensitive type)
- DGAT1 (diacylglycerol O-acyltransferase 1)
- CEL (carboxyl ester lipase)
- P4HB (prolyl 4-hydroxylase subunit beta)
- APOA4 (apolipoprotein A4)
- MOGAT1 (monoacylglycerol O-acyltransferase 1)
- LPL (lipoprotein lipase)
- DGAT2 (diacylglycerol O-acyltransferase 2)
- PLB1 (phospholipase B1)
- SLC27A1 (solute carrier family 27 member 1)
- PNLIPRP1 (pancreatic lipase related protein 1)
- PNLIP (pancreatic lipase)
- MTTP (microsomal triglyceride transfer protein)
- PNPLA4 (patatin like domain 4, phospholipase and triacylglycerol lipase)
- CPT2 (carnitine palmitoyltransferase 2)
- PNPLA3 (patatin like domain 3, 1-acylglycerol-3-phosphate O-acyltransferase)
- MOGAT3 (monoacylglycerol O-acyltransferase 3)
- LIPC (lipase C, hepatic type)
- MGLL (monoglyceride lipase)
- APOC3 (apolipoprotein C3)
- PNLIPRP2 (pancreatic lipase related protein 2 (gene/pseudogene))
- APOE (apolipoprotein E)
- APOB (apolipoprotein B)
- CES1 (carboxylesterase 1)
- CETP (cholesteryl ester transfer protein)
- CD36 (CD36 molecule (CD36 blood group))
- LIPF (lipase F, gastric type)
- LIPA (lipase A, lysosomal acid type)

Set: TG(16:0/20:4(8Z,11Z,14Z,17Z)/20:4(8Z,11Z,14Z,17Z))
Link: http://www.hmdb.ca/metabolites/HMDB44552
